Organism: Mus musculus
Source: Gene Ontology annotations
Aspect: biological process
Further genes annotated only to more specific terms: 1933
Evidence codes: IEA electronic annotation

Genes annotated directly: involved in, IEA (34):
- Adrb1 (adrenergic receptor, beta 1)
- Adrb2 (adrenergic receptor, beta 2)
- Bmp10 (bone morphogenetic protein 10)
- Bmp2 (bone morphogenetic protein 2)
- Bmp7 (bone morphogenetic protein 7)
- Ccn1 (cellular communication network factor 1)
- Cd40 (CD40 antigen)
- Emilin2 (elastin microfibril interfacer 2)
- Epas1 (endothelial PAS domain protein 1)
- Ereg (epiregulin)
- Fgfr2 (fibroblast growth factor receptor 2)
- Fgfr3 (fibroblast growth factor receptor 3)
- Fgfr4 (fibroblast growth factor receptor 4)
- Hif1a (hypoxia inducible factor 1, alpha subunit)
- Il34 (interleukin 34)
- Irf4 (interferon regulatory factor 4)
- Isg15 (ISG15 ubiquitin-like modifier)
- Klrk1 (killer cell lectin-like receptor subfamily K, member 1)
- Lck (lck proto-oncogene, Src family tyrosine kinase)
- Lif (leukemia inhibitory factor)
- Malt1 (MALT1 paracaspase)
- Nlgn1 (neuroligin 1)
- Nlgn2 (neuroligin 2)
- Nlgn3 (neuroligin 3)
- Pik3cd (phosphatidylinositol-4,5-bisphosphate 3-kinase catalytic subunit delta)
- Prkca (protein kinase C, alpha)
- Prkcb (protein kinase C, beta)
- Runx1 (runt related transcription factor 1)
- Runx2 (runt related transcription factor 2)
- Runx3 (runt related transcription factor 3)
- Stat3 (signal transducer and activator of transcription 3)
- Tek (TEK receptor tyrosine kinase)
- Tradd (TNFRSF1A-associated via death domain)
- Zbtb16 (zinc finger and BTB domain containing 16)

GO term: positive regulation of multicellular organismal process
Any process that activates or increases the frequency, rate or extent of an organismal process, any of the processes pertinent to the function of an organism above the cellular level; includes the integrated processes of tissues and organs.
Identifier: GO:0051240
Synonyms: up regulation of multicellular organismal process; up-regulation of multicellular organismal process; upregulation of multicellular organismal process
Parent terms: is a positive regulation of biological process; is a regulation of multicellular organismal process
Regulates: positively regulates multicellular organismal process
Child terms with annotated genes: positive regulation of cytokine production (587); positive regulation of tolerance induction (9); positive regulation of glomerular filtration (4); positive regulation of epithelial to mesenchymal transition (60); positive regulation of very-low-density lipoprotein particle remodeling (3); positive regulation of lipoprotein particle clearance (7); positive regulation of muscle hypertrophy (49); positive regulation of muscle adaptation (8); positive regulation of nervous system process (60); positive regulation of heat generation (14); positive regulation of gonadotropin secretion (9); positive regulation of neurotrophin production (2); positive regulation of mammary gland epithelial cell proliferation (8); positive regulation of tissue remodeling (7); positive regulation of leukotriene production involved in inflammatory response (1); positive regulation of renal sodium excretion (3); positive regulation of multicellular organism growth (42); positive regulation of embryonic development (25); positive regulation of hair cycle (2); positive regulation of keratinocyte differentiation (22); positive regulation of ossification (68); positive regulation of bone resorption (26); positive regulation of vasoconstriction (56); positive regulation of muscle contraction (59); positive regulation of photoreceptor cell differentiation (2); positive regulation of organ growth (65); positive regulation of behavior (48); positive regulation of muscle organ development (26); positive regulation of coagulation (31); positive regulation of cell activation (401); positive regulation of corticotropin secretion (10); positive regulation of hair follicle development (12); positive regulation of nervous system development (366); positive regulation of respiratory burst involved in inflammatory response (2); positive regulation of ovulation (2); positive regulation of penile erection (9); positive regulation of digestive system process (19); positive regulation of cartilage development (37); positive regulation of branching involved in lung morphogenesis (3); positive regulation of cardiac endothelial to mesenchymal transition (1); positive regulation of adiponectin secretion (3); positive regulation of mucus secretion (12); positive regulation of hepatocyte differentiation (3); positive regulation of high-density lipoprotein particle assembly (2); positive regulation of kidney development (11); positive regulation of branching involved in ureteric bud morphogenesis (22); positive regulation of chylomicron remodeling (1); positive regulation of animal organ morphogenesis (40); positive regulation of cold-induced thermogenesis (102); positive regulation of transport across blood-brain barrier (1); positive regulation of amyloid-beta clearance (7); positive regulation of relaxation of muscle (5); positive regulation of trophoblast cell migration (7); positive regulation of lung ciliated cell differentiation (3); positive regulation of stem cell population maintenance (52); positive regulation of sperm capacitation (2); positive regulation of lens fiber cell differentiation (2); positive regulation of bone development (3); positive regulation of fear response (12); positive regulation of lactation (23)
